Organism: Drosophila melanogaster
Source: Gene Ontology annotations
Aspect: molecular function
Evidence codes: IDA direct assay; IEA electronic annotation

Genes annotated directly (1):
- G9a (G9a): enables, IDA PMID:16963494; IEA

GO term: histone H3K27 dimethyltransferase activity
Catalysis of the reaction: L-lysyl27-[histone H3] + 2 S-adenosyl-L-methionine = 2 H+ + N6,N6-dimethyl-L-lysyl27-[histone H3] + 2 S-adenosyl-L-homocysteine. This reaction is the successive addition of two methyl groups to the unmethylated lysine residue at position 27 of histone H3, producing histone H3K27me2.
Identifier: GO:0140952
Synonyms: histone H3-K27 dimethylase activity; histone H3K27 dimethylase activity; histone H3K27 mono/dimethylase activity; histone lysine N-dimethyltransferase activity (H3-K27 specific)
Parent terms: is a histone H3K27 methyltransferase activity
